Set: nci-h1299 cell
Species: Homo sapiens
Database: Harmonizome dataset TISSUES Text-mining Tissue Protein Expression Evidence Scores
Description: Homo sapiens (human) lung carcinoma cell line, non-small cell lung cancer; derived from metastatic site: lymph node. (BRENDA Tissue and Enzyme Source Ontology, BTO_0002552)
Set type: tissue
Association: protein-tissue associations from automated text-mining of biomedical literature
Measurement: association by text-mining

Genes (59):
SLC35B3, ALKBH2, SLC35F2, GABBR2, BTG1, TP53, HMGN5, HNRNPA3, MDM2, RPL11, GABRE, DERL1, UCHL3, XRCC2, PPM1D, ALOX15, RAD51C, CDKN2D, SYCP3, ARID1A, BIRC5, EML4, ATP5PO, XRCC4, ATRX,
PRKDC, EMP1, HBE1, CRKL, RAD50, CDKN1A, MMP9, TBX5, PTBP1, UBC, RPS27A, ALDH1A1, LIG4, EIF2AK3, UBB, TERT, EGFR, CRK, POU5F1, SRSF1, HDAC9, HSP90AA1, ZEB1, XRCC6, APAF1,
CCND1, STK11, CASP7, PLAU, RAD51, BAX, HFE, PARP1, GABBR1
